# mitochondrial DNA depletion syndrome 9

Organism: Homo sapiens
Source: Alliance of Genome Resources disease annotations
Evidence codes: IAGP association of genotype and phenotype

A mitochondrial DNA depletion syndrome that is characterized by infantile onset of hypotonia, lactic acidosis, severe psychomotor retardation, progressive neurologic deterioration, and excretion of methylmalonic acid, and has material basis in autosomal recessive inheritance of homozygous or compound heterozygous mutation in the alpha subunit of the succinate-CoA ligase gene on chromosome 2p11.

Associated genes (1):
- SUCLG1 (succinate-CoA ligase GDP/ADP-forming subunit alpha): implicated, IAGP

Identifier: DOID:0080128
Synonyms: fatal infantile lactic acidosis; Mitochondrial DNA Depletion Syndrome 9 (Encephalomyopathic Type with Methylmalonic Aciduria); mitochondrial DNA depletion syndrome 9 (encephalomyopathic with methylmalonic aciduria); MTDPS9; SUCLG1-RELATED CONDITION
Parent terms: is a autosomal recessive disease; is a mitochondrial DNA depletion syndrome; is a lactic acidosis; is a Succinate-Coa Ligase Deficiency
